Organism: Danio rerio
Source: Gene Ontology annotations
Aspect: biological process
Evidence codes: IGI genetic interaction

Genes annotated directly (2):
- inppl1a (inositol polyphosphate phosphatase like 1a): acts upstream of or within, IGI with ZFIN:ZDB-MRPHLNO-130225-8, ZFIN:ZDB-MRPHLNO-130311-2 PMID:22946052; IGI with ZFIN:ZDB-MRPHLNO-130225-9, ZFIN:ZDB-MRPHLNO-130311-1 PMID:22946052
- inpp5d (inositol polyphosphate-5-phosphatase D): acts upstream of or within, IGI with ZFIN:ZDB-MRPHLNO-130225-8, ZFIN:ZDB-MRPHLNO-130311-2 PMID:22946052; IGI with ZFIN:ZDB-MRPHLNO-130225-9, ZFIN:ZDB-MRPHLNO-130311-1 PMID:22946052

GO term: negative regulation of neutrophil chemotaxis
Any process that decreases the frequency, rate, or extent of neutrophil chemotaxis. Neutrophil chemotaxis is the directed movement of a neutrophil cell, the most numerous polymorphonuclear leukocyte found in the blood, in response to an external stimulus, usually an infection or wounding.
Identifier: GO:0090024
Parent terms: is a negative regulation of granulocyte chemotaxis; is a regulation of neutrophil chemotaxis; is a negative regulation of neutrophil migration
Regulates: negatively regulates neutrophil chemotaxis
